Znf RanBP2
Homo sapiens, Enrichr library Pfam InterPro Domains

Set type: genes whose proteins contain a domain or belong to a family
Resource: ftp://ftp.ebi.ac.uk/pub/databases/interpro/

Genes (20):
CAPN15, EWSR1, FUS, IPR001876, MDM2, NEIL3, NUP153, RANBP2, RBCK1, RBM5, RNF31, RYBP, SHARPIN, TAB3, TAF15, TEX13A, YAF2, ZRANB1, ZRANB2, ZRANB3
